Organism: Rattus norvegicus
Source: Alliance of Genome Resources disease annotations
Evidence codes: IEA electronic annotation

Associated genes (7):
- Cacna1a (calcium voltage-gated channel subunit alpha1 A): implicated via orthology, IEA based on Cacna1a (Mmu)
- Atp1a3 (ATPase Na+/K+ transporting subunit alpha 3): implicated via orthology, IEA based on Atpα (Dme)
- Atp1a1 (ATPase Na+/K+ transporting subunit alpha 1): implicated via orthology, IEA based on Atpα (Dme)
- Atp1a4 (ATPase Na+/K+ transporting subunit alpha 4): implicated via orthology, IEA based on Atpα (Dme)
- Atp1a2 (ATPase Na+/K+ transporting subunit alpha 2): implicated via orthology, IEA based on Atpα (Dme)
- Atp4a (ATPase H+/K+ transporting subunit alpha): implicated via orthology, IEA based on Atpα (Dme)
- Atp12a (ATPase H+/K+ transporting non-gastric alpha2 subunit): implicated via orthology, IEA based on Atpα (Dme)

Further genes annotated to more specific terms (3):
Scn1a, Cacna1b, Cacna1e

Disease: familial hemiplegic migraine
A migraine with aura that is characterized by temporary numbness or weakness, often affecting one side of the body (hemiparesis). Additional features of an aura can include difficulty with speech, confusion, and drowsiness.
Identifier: DOID:0060178
Synonyms: familial hemiplegic migraines
Parent terms: is a migraine with aura
Child terms with annotated genes: familial hemiplegic migraine 1 (3); familial hemiplegic migraine 2 (1); familial hemiplegic migraine 3 (1)
